Organism: Homo sapiens
Source: Probes & Drugs

Targets (6):
- PDEB1: biochemical pActivity 7.26; cellular pActivity 7.31
- PDE4D (phosphodiesterase 4D): cellular pActivity 8.92
- PDE4A (phosphodiesterase 4A): cellular pActivity 8.68
- PDE4B (phosphodiesterase 4B): cellular pActivity 8.34
- DNMT3A (DNA methyltransferase 3 alpha): biochemical pActivity 5.1
- PDE4C (phosphodiesterase 4C): cellular pActivity 8.0

Compound: DNMT3A-IN-1
